Mouse Motor Cortex-subclass-Sncg+ GABAergic Neuron
Mus musculus, Enrichr library Azimuth 2023

Set type: marker genes of a cell type
Resource: https://azimuth.hubmapconsortium.org/

Genes (9):
Cadps2, Cnr1, Col19a1, Col25a1, Grip1, Megf10, Sgcd, Slc44a5, Sncg
